# decreased protein level during meiotic interphase

Organism: Schizosaccharomyces pombe
Source: PomBase single-locus phenotype annotations

A cell phenotype in which the amount of protein measured in a cell during interphase of the meiotic cell cycle is lower than normal. Total protein or a specific protein may be affected.

Genes whose perturbation gives this phenotype (1):
- mcp7 (protein Mcp7): mcp7delta (deletion, Western blot assay) PMID:15210864

Identifier: FYPO:0004992
Synonyms: decreased protein level during interphase of meiotic cell cycle; reduced protein level during meiotic interphase
Parent terms: is a decreased protein level during meiotic cell cycle
